Set: clozapine
Species: Homo sapiens
Database: Harmonizome dataset GeneRIF Biological Term Annotations
Description: A benzodiazepine that is 5H-dibenzo[b,e][1,4]diazepine substituted by a chloro group at position 8 and a 4-methylpiperazin-1-yl group at position 11. It is a second generation antipsychotic used in the treatment of psychiatric disorders like schizophrenia. (Chemical Entities of Biological Interest Ontology, CHEBI_3766)
Set type: biological term
Association: gene-biological term associations from literature-supported statements describing functions of genes
Measurement: association by literature curation

Genes (28):
- PRL (prolactin)
- PRLR (prolactin receptor)
- HTR3A (5-hydroxytryptamine receptor 3A)
- LEPR (leptin receptor)
- LEP (leptin)
- HTR3B (5-hydroxytryptamine receptor 3B)
- GFRA1 (GDNF family receptor alpha 1)
- IFNG (interferon gamma)
- HRH1 (histamine receptor H1)
- GSK3B (glycogen synthase kinase 3 beta)
- ABCB1 (ATP binding cassette subfamily B member 1)
- HTR2A (5-hydroxytryptamine receptor 2A)
- HTR2C (5-hydroxytryptamine receptor 2C)
- CYP2D6 (cytochrome P450 family 2 subfamily D member 6 (gene/pseudogene))
- GFRA3 (GDNF family receptor alpha 3)
- GFRA2 (GDNF family receptor alpha 2)
- NRXN1 (neurexin 1)
- GRIN2B (glutamate ionotropic receptor NMDA type subunit 2B)
- CYP2C19 (cytochrome P450 family 2 subfamily C member 19)
- SLC6A4 (solute carrier family 6 member 4)
- NRG1 (neuregulin 1)
- TNF (tumor necrosis factor)
- DRD4 (dopamine receptor D4)
- SLC1A1 (solute carrier family 1 member 1)
- CYP3A4 (cytochrome P450 family 3 subfamily A member 4)
- GNB3 (G protein subunit beta 3)
- MC4R (melanocortin 4 receptor)
- CYP1A2 (cytochrome P450 family 1 subfamily A member 2)
